ZNF768 (zinc finger protein 768)
Homo sapiens, GTRD 20.06

Method: at least one ChIP-seq meta-cluster of the factor in the promoter, -1000 to +100 bp from the transcription start site

Bound genes (1530):
RNF207, OPALIN, DGAT2, ELF1, LOC124900275, ENSG00000226818, CDK5RAP2, INPP4B, CTC1, NDE1P2, ENSG00000229749, UBC, TREX2, DUSP26, CFAP298-TCP10L, RPL37, ENSG00000237073, ENSG00000275693, ENSG00000245468, CNOT6L, PRKCG, ENSG00000267174, ARMH1, ENSG00000230084, PDXK,
SNPH, NEMF, BICDL2, PLAAT3, ALDH3B2, H2BC21, ZNF749, MGAT3-AS1, ENSG00000271040, CD101-AS1, CHRNA3, RPL7L1, MXI1, HGD, C1QTNF6, CAP1, OCIAD1, MAP4K5, EHMT1, C3, HCG9, MIR4521, AL121944.1, ENSG00000267446, EML2,
ENSG00000224187, JADE2, SCYL1, DNAI4, TGM5, PRSS47P, RFTN1, ENSG00000257129, PYGM, CRYBB2P1, SYVN1, KSR1, ENSG00000212127, PLXNA2, ZMPSTE24, NTF4, RN7SL2, CIT, SLC25A29, PEX5, PACSIN3, DRG2, ATF7IP, ITPK1, DNAJC25-GNG10,
TMED4, FLJ38576, CDH26, CALCRL, ENPP3, PELO, UNC13A, TATDN3, ENSG00000249786, ENSG00000280078, SLCO2B1, BRF2, RNU11, PRH1-PRR4, VIPAS39, TMED7-TICAM2, SNX21, AC009097.3, MRPL48, FOSB, IRF2BP1, GBA1, TBC1D1, EMILIN1, CD38,
MLLT10P2, ZNF227, SMAGP, GIT1, CAND1, GMFG, TMEM100, JPX, RRAGB, IMPDH2, AC099329.1, ATP8B1-AS1, CRLF3, HSBP1, SND1, SNORA80D, AC099524.1, APTR, NUMA1, ENSG00000273654, LY86, ZNF775, SLC5A5, STARD10, TRIM16,
MCCC1, LGALS12, WSCD1, DNAJB4, MIER1, TNNT2, WDR11, SYNE3-AS1, RNU4ATAC, GZF1, GAS2L2, DLL3, CLSPN, MIR4525, PIK3IP1, ENSG00000259953, AC020765.2, SERPINA1, CCL22, IFI6, RASSF3, CCDC159, TBC1D23, APOE, ENSG00000197943,
ANKRD46, LINC01852, MTUS1, WDR83, KRT7, SH2D3C, RNU6-103P, MIR4437, VPS25, SMG7-AS1, LINC00926, GIPC2, RN7SKP197, VCP, AC008742.1, RDH10-AS1, SGK1, ENSG00000233858, COG8, PRR5, TLE5, MMP28, ZNF486, AC103769.1, OTOG,
CHD1L, NAA15, ENSG00000275198, SMG7, SNX3, HSD3B7, TRAJ27, PLB1, TMPRSS13, TMEM40, ASB2, TLR1, LINGO1, AL161937.1, SAMSN1, FBXO22, ERCC6, HDAC11, SCARB1, UBD, HOXA11-AS, EIF4E3, ZDHHC1P1, CES4A, LDLRAP1,
CEP164, CCDC6, RASSF6, AL589739.1, ZNF581, TUFM, NEMP2, LINC02909, PRPF18, EIF3G, SLC35B1, TXNRD2, IMMP2L, ENSG00000259098, AC092720.1, H2AZ2-DT, RIPOR1, ASAP3, AMPD2, ETV4, TACC2, LMOD2, CCNB1, PXK, PAFAH2,
APC, PLA2G6, OTOA, ENSG00000226032, COX6B1, CREB3L4, MT-TH, CACNA1G, TMEM87A, GRAMD1A, BEAN1, STMP1, CCP110, FRA10AC1, FAM222B, ARHGEF1, CREM, FBXO17, STARD6, AC243830.3, ATP8B3, ENSG00000235734, CCDC61, MFRP, NME1,
SLA, STEAP1B-AS1, ENTPD4, SCD, UBAC2-AS1, TUSC1, Metazoa_SRP, DYM, BCL3, IQSEC1, LOC105372725, ATOSA, TTC16, IL4R, TPI1P2, CUTC, TMED7, CSK, STIM1, PLK2, ECI2, PATL2, CPVL, MED26, GSDME,
ENSG00000259943, CLECL1P, USHBP1, TMPRSS6, ZNF473, RABGAP1L, RPS7, ENSG00000248996, CLIP4, PRCP, CDK11A, TYROBP, CFAP68, TMEM14A, ENSG00000215154, MYO15B, PSD4, OTOF, RN7SL3, AC012645.4, PDE2A, ENSG00000247699, RN7SKP91, NT5DC4, NUP43,
SLC6A12, HMCN2, POLDIP3, IGHMBP2, RPL27, POLR3E, OVOL3, LTBP1, SLC6A20, CORO7, STIMATE, STAP1, THRAP3, KRABD3, ENSG00000268869, E2F2, TXNRD1, ENSG00000130703, AKTIP, PI4K2A, MTR, GCKR, NR2C2, RBM47, SLC51A,
NUB1, AL355102.3, CLEC7A, TBC1D14, ATP6V1G1P5, AURKAIP1, ECE1, RBBP5, PNPLA4, ZNF324B, RIPOR3, PLXND1, PPA1, MISP, PPP1R14B, SSPN-AS1, FAF1, SMIM9, CCN5, ENSG00000249679, CCDC175, PRKACB, MUCL1, CERCAM, TBC1D22A,
ENSG00000275834, STN1, KCNQ2, TMEM62, ALDH3B1, PHF14, CDKN2C, STARD4-AS1, SPC24, SUB1, ALDH7A1, SIAH2, DNAJC6, TCN2, VPS13B-DT, HAUS7, GTF2H2C, ENSG00000227482, SFTA2, ABCG4, TINAGL1, HSPB8-AS1, ENSG00000225969, TRAPPC9, U2AF1L4,
MT-TL2, PDE4D, LINC01451, AL513211.1, SCNN1A, PLEKHG1, SLC25A42, ZNF385A, ENSG00000251209, RGS16, ENSG00000253633, LINC02028, CASTOR3P, ENSG00000228839, XYLT1, SGCA, UQCRFS1, H2AC16, LINC03021, ALDH5A1, SMCO4, AC015795.1, KRT4, ADAMTSL5, TRIM69,
ZNF391, FCRL5, AC025437.3, AC005841.1, LINC00933, AC008655.1, NT5DC1, CNP, AC005944.1, CCDC33, COMMD2, CFAP298, RNU5E-4P, PM20D2, STIM2-AS1, ENSG00000253817, LINC02703, EXOSC3, ENSG00000253320, KCTD10, PPP1R16B, CEACAM1, LRRC1, HK1, AC009163.1,
GORASP2, SCNN1D, EIF4E2, NRTN, AC023794.6, DHX15, ZC3HAV1, FUBP1, PLEKHA1, ANGPTL6, POLG, AC137630.3, PIGQ, ENSG00000264589, ALPL, STIM2, SNUPN, PAK1, POC1A, LIMCH1, ZSWIM4, TCAP, MAN1C1, ST6GALNAC2, KCNMB1,
MIR449C, TUBB8P1, POU2F1, PLEKHM1, MILR1, LOC124903372, OPA3, MATN1-AS1, OTUD3, PRMT2IP, SLC44A1, ENSG00000224129, JOSD2, PPP2R2A, MIR5087, TTC27, ASPHD2, LITAF, IFIT3, PAQR7, CEBPG, THEMIS2, FOSL2, FMC1, PCLAF,
CNTNAP1, AC090559.2, CD70, GABARAPL1, TIGD6, CNOT4, CLTC, SLC35A5, GANC, AL132801.1, LOC105378044, ZNF324, NXPH4, ADD1, ACTN3, UBLCP1, RN7SL494P, CYB5R3, HM13, CLIC5, HECW2, ZDHHC12, DPP4, MIR3680-1, GHET1,
SLC38A6, AC121761.2, ENSG00000275785, IMPDH1, TMTC2, EVI5L, Z93241.1, FNDC4, AC109462.1, ICAM4, EBF1, CRACR2A, ABCC3, ACLY, LOC101927847, ERAL1, CCR5, LOC646012, SYNPO, AC117383.1, KLHL26, MAPK4, NCOA2, ADGRG1, TTC14,
KDSR-DT, CYP3A5, WEE2-AS1, DUSP10, GHRH, SSB, RNU6ATAC32P, TCIRG1, CCDC186, TRAPPC14, CFAP52, C18orf54, SAMD4A, ENSG00000132832, GFI1B, NEMP2-DT, MIR7106, GRAMD1B, BPESC1, AC003991.1, EIF1B, STAMBPL1, DNM2, ENSG00000230124, NEK6,
AACS, ENSG00000248538, PHLDB1, WSCD2, ANP32A, NASP, PELATON, TXNDC12, RBM39, AC111170.2, PDK2, MTBP, OSGIN1, ZDHHC24, LINGO1-AS2, IFIH1, RNU6-532P, RNU6-244P, ZNF770, FUS, UACA, LINC00528, GDPD5, REV3L, EXD3,
CD244, NIPSNAP1, AC016586.1, SLC8B1, GNGT2, NKAIN1, ENSG00000253552, SH2B1, AL162591.2, SEMA3F, GATAD2B, PITPNC1, NDE1, CRADD, DPAGT1, PPP1R14B-AS1, MIR4692, OTUD7B, ADCYAP1R1, LONP1, RNF11, LRFN3, CYTH3, RHBDF2, CILK1,
LINC01516, LINC00620, ENSG00000231793, RAP1GAP, TOB2, CYSLTR1, R3HDM4, SYT12, OR6S1, AC005736.2, EMP1, ENSG00000273961, KLHL17, SLC29A3, PSMB10, EED, CYTH4, ENSG00000236439, TBC1D10A, KPNB1, SAMD11, ENSG00000252719, B2M, CASC11, CDAN1,
NOXA1, RBPMS, AP001189.4, TMC8, AC010551.2, SLC30A6-DT, DISP1, TRAJ35, CDH16, SRP72P2, PRAM1, Z93930.3, ENSG00000271569, YJU2B, CFDP1, INPPL1, LINC02356, SETD5, AF127936.1, MIR6881, SEC22C, TSC22D4, DRC4, MINK1, SLC7A11,
ZBTB35, AL360012.1, SALL2, ENSG00000278334, RNVU1-2A, RHBDD3, VSTM2L, MAP2K6, ETHE1, AKT1S1, UNC119, LINC03048, RALGDS, GUSBP1, MB, MOB3A, LINC01270, ITSN1, ANAPC15, ENSG00000204872, AC010547.2, FGFR2, MRPS31P5, ARHGAP45, RPL5,
TRMU, DHX58, GAR1-DT, ST6GAL1, FZD4, CDH13-AS2, IGLV11-55, UQCC1, GPHA2, POMGNT1, TEX19, ENSG00000272524, KCTD21, RNU6-952P, KDM2B, RSL24D1, TG, KRT15, KLK15, OR4X1, TMEM63B, ADCY7, LDAF1, KCNN3, RAB5A,
MATK, STRN, EXOC3L1, LINC01686, NIBAN3, SNX1, SPATA2, CIBAR2, CHGA, ROCK1P1, SH3TC1, FZD4-DT, PCYT1A, CIITA, ENSG00000267653, PLEKHA2, CD200R1, ASAH1, RSBN1L, POLRMT, ADNP, CHRNA7, CDK5RAP1, SCAND1, ENSG00000276784,
SIGLEC14, BMPR1B, RPL37A-DT, MBD5, HAUS8, AC004466.3, ENSG00000259054, MRPL44, COMMD7, VOPP1, ENSG00000280420, KC877392.1, DACT3-AS1, MIR6782, ITGA3, TRMT61A, DHRS3, FOXA3, THUMPD3-AS1, LYSMD2, TAF12, SEMA4B, PHYHIP, ATG14, SLC61A1,
ZNF808, TK2, ENSG00000267209, LINC00881, PRKCH, DGKE, RHEB, BIK, PDK1, CLK3, F5, CASP10, SLC1A6, MED11, ALDH1B1, CCR10, LOC105370969, ENSG00000258446, RMDN1, SSTR3, PCNX2, AL136115.1, GFAP, CPNE9, RNY1,
SNX8, CHIT1, MAP4K2, CAMK2B, PHOSPHO1, ENSG00000231544, ENSG00000260285, CD276, SF3A3, INTS5, LINC00355, STAM-DT, H2BC16P, STK16, LNPEP, KHDRBS3, AP001267.4, SLC2A9-AS1, ENSG00000272617, S100A13, ENSG00000229559, UBP1, RNVU1-34, ZBTB20-AS4, UTRN,
NSMAF, SEMA6D, AL138812.1, HMGB1P43, HBD, ENSG00000276304, AL158832.1, ENSG00000280110, RNU2-63P, NIF3L1, ENSG00000274430, FCHO1, TIGD1, TARS2, DTX4, ZBTB20, MASP1, PRSS16, RBPMS2, UPF3A, PLXDC1, SLEAR, PRMT1, AL162595.2, TNRC6B,
RBM45, STEAP3-AS1, PTS, RIN3, MIR6745, DOK7, DNAJA3, PHPT1, ESPN, SULT2B1, LASP1, GNAI2, SEC14L2, USP31, ZNF799, C1orf167, LINC02202, MAP1LC3B2, SLC2A1-DT, TIMM29, DEFB124, AHSA1, RN7SL521P, TRAPPC13, ENSG00000267582,
DOCK8, LBH, ABHD12, MTCO3P12, PHF21B, DYSF, BTBD6, CLASP1, TLE3, ENSG00000283196, ENSG00000231728, AP000424.2, ENSG00000240180, CXorf58, CCNI2, NLRC5, SCRN1, DAAM2-AS1, SLC30A6, TMEM139, DMAC2, ENSG00000229334, ADGRB2, AC012676.3, CAPN2,
ITGA11, PRMT9, CYRIB, ASXL1, RAB7A, CACNB4, ELK4, MBP, RPL5P24, IGLJ5, AL353708.3, AC010883.1, SLAMF8, SHANK1, ENSG00000273674, RHEX, BPIFB1, ITPKC, ENSG00000262097, MIR7852, ENSG00000269321, CIB3, ENSG00000262879, ENSG00000261884, RSPO1,
HMGN1, LRP10, SPOCD1, PSENEN, CFL1P1, NAE1, SIGLEC6, CD55, SRBD1, CEPT1, PRORSD1P, AC018695.6, AK8, AC064807.3, LINC01562, ENSG00000259003, ENSG00000272162, LRRC37A5P, NDUFB4, AC026461.3, TTF2, PPIL3, RANBP9, AL360182.2, RNU6-919P,
FAM110A, PKM, DUSP22, RAB8A, TMEM254, ENSG00000225413, RASAL1, LRRC27, LOC101929021, S100A4, AP002815.1, RNU6-560P, MRPL34, AC011473.2, MCCC2, MARK4, RNU7-169P, TPM4, Z85994.1, AC008572.1, TBCEL, TEX38, PDLIM7, DEFB122, AC010463.3,
MAN2C1, AC040914.1, AL118522.1, ITGA1, GRK6, RPL23AP89, IRX6, TVP23B, ENSG00000260851, AC134349.1, SLC2A1, AC008957.3, TAF10, GRIP2, TIMP1, ARHGAP26, ANKRD24, MIR4519, PDE4C, NSL1, TMEM54, TRIM31-AS1, TRIP4, PHACTR3, PDIA5,
ENSG00000250656, DEPDC1, LUCAT1, AC008667.3, ALG10B, MTND5P11, RN7SL36P, AC018653.1, ZNF341-AS1, QTGAL, MYC, JDP2, DHRS13, AC012178.1, BRD2, NRN1, MYO18A, RNU5B-1, UBE2F, AC013564.1, LINC01095, ENSG00000226938, LCP1, GCA, KLC3,
TMEM14B-DT, RAPGEF3, PPP1R1B, BCL2L12, DRAM2, NCOR2, APRT, AL133268.3, NR4A1, ENSG00000248015, WDR11-DT, MIR1207, SMIM10L2B, WNT10A, XXYLT1-AS2, ATR, BRPF1, AL136309.4, SSUH2, GALNT16, COMMD3, CEP112, ENSG00000231188, LOC100128770, SDHAF3,
DBR1, EMP2, CREB5, SACK1G, AHCYL1, UBE2A, P2RY8, NAPSB, MAP2K4, SEMA7A, IRAG2, MAN2A2, FDXACB1, ADCY6, CLIP2, NCKAP1L, ARPIN, VPS52, PRAMENP, SLC25A43, ENSG00000280153, PCDH9, H4C4, MFAP5, MRPL13,
PITPNB, ADAM19, SIRT7, ENSG00000258285, SPATA17, ENSG00000226472, TRIP10, TRAJ28, FIGNL2-DT, RRAS2, RGL3, PYCR2, AC022916.4, MTUS2, GYS1, TSPAN16, STAM, PRR4, STX8, TCF4, ENSG00000243705, BCO2, NOSIP, ARPIN-AP3S2, SF3B3,
NCF2, ACTA2, GLCE, RPL38, P2RY6, RPS18, OAS2, LINC01503, TMEM14B, ADGRE1, ZC3H12D, ENSG00000251537, IPO9, DST, ENSG00000227036, RGS3, TAOK3, DMAP1, RBIS, COQ8B, TTYH3, ZNF398, NDUFAF1, EDN2, ARHGAP8,
FTH1, ENSG00000232065, HGS, MYRF, SMCR2, ZNF600, SULT1C2, TOR1AIP1, CPNE5, ENSG00000144455, YIPF2, LLGL2, GPATCH2, RPL37A, LINC01260, SLC13A3, LOC100131496, MCOLN1, MIR4531, SAFB, LOC100418723, ENSG00000257135, NR1H2, BTG1, SP140,
ENSG00000245904, ITGB3BP, RUNDC3A, ENSG00000230091, JRK, HS6ST2, CUZD1, KCNG4, EXOC3L4, STX5-DT, LIG1, LINC01275, AL121672.1, IGKV3D-20, S100A1, CCNG1, AKNA, ENTPD3-AS1, SPAG5, ORC4, TXNIP, NAGLU, XPO1, STX6, PVRIG,
CALR, CAB39L, REXO4, TRPV3, DKFZP434A062, AC131391.1, PDE8A, GPR183, REX1BD, BBX, PRRG2, LCN8, SIGLEC5, RIPOR2, CDC27, THUMPD2, LOC124900270, CRYBG2, RNU12, MT-ND5, DDX3P2, KPTN, GLP2R, PRELP, NIP7,
INTS6L-AS1, IPO9-AS1, PARVG, LINC02613, PTPN14, ZNF425, TLR4, SEPTIN9, BRF1, ALKBH2, DOHH, LOC154449, NDUFB7, Y_RNA, SSBP1, ENSG00000267422, MYBL1, ENSG00000259273, RPL13AP27, CITED1, ALDOA, UBAC2, HNF4A-AS1, KLK10, ENSG00000259084,
PTPRC, ACOX3, KRTAP5-AS1, BUD31, H4C16, WDFY1, DLEU2, MIR607, SPINT2, GCC1, CRHR1, WHRN, VTRNA1-2, FOXS1, DOCK10, CHST12, SH3PXD2B, CLTB, NEURL1-AS1, ENSG00000253390, WDR62, BCR, AC099541.1, LRFN1, KANSL3,
AC074389.3, ZNF611, CD19, ENSG00000275406, USP43, AP001453.2, ENSG00000250666, LINC01271, MPLKIP, CD9, ENSG00000279581, MTHFD2L, ANO1, DPY19L2P3, SEC14L1, LOC124904154, SERPINH1, STAB2, ENSG00000263963, TBX18, RPS26P9, IGLV7-46, CPT1C, ENSG00000188477, SELL,
MAPT-IT1, TMEM37, RNU6-1276P, MARF1, CD180, SRC, CIAO2A, ACACB, PFKFB4, SNHG5, MCTP1, ENSG00000283332, GCNT2, CR936218.1, MPZ, ENSG00000227775, SLC38A10, PISRT1, MYO9B, ENSG00000244619, ISG20, GOT2, SLC25A1, ENSG00000279259, SMPD4,
MBD4, H4C8, VPS13B, ATAD1, TJP3, ENSG00000261348, DDIAS, AL365181.3, AC007036.1, KIAA1958, BMAL1, SP110, ENSG00000238063, DOK4, AC022509.4, ABCB9, MIR762HG, ITGAX, TMEM186, CSNK1E, SYMPK, SMAD7, CACNB1, RNU6-797P, FBXO21,
SLC35E2B, TMEM242, PRH1, MIR7973-2, MTFP1, MICAL2, STRN3, CAND2, DLGAP4, DNAJA2, ASS1, UBE2Q2P1, INTS6L, ARHGAP4, RGS20, KLHL20, MT-TS2, GVQW3, ENSG00000205312, TRIOBP, KLHL27, APOL2, EIF4A3, ARL11, CCDC85C,
IFI30, ENSG00000257808, PRSS53, ENSG00000229388, ZNF573, ITPKB-IT1, CARD10, SULF1, AC008764.7, SLC26A11, SS18L2, NAPEPLD, Z99916.1, LIMA1, GRN, CYP4V2, GTPBP3, AC027808.2, PAPLN, CTSS, GLIPR1L1, CCDC7, PREPL, ENSG00000279965, IGLV6-57,
MAP2K3, GPR68, WFIKKN2, ENSG00000279617, ZBTB38, NME1-NME2, SERTAD2, UBAP2L, CD83, WDR83OS, ENSG00000217897, LTAP1, GGT1, LSM5, AL133342.1, LOC124900333, SUGCT, ACTN4, BTBD19, SMAD6, SIRPB2, PUS10, ZSWIM3, KMT2D, ENSG00000235323,
CACNA1A, PLXNC1, VWA8-AS1, KHDC1-AS1, LIX1, PPTC7, ODAD4, KANTR, KIAA1671, SLC29A2, TMEM132D-AS1, MYO3B-AS1, OSM, TUBA4A, SSBP3, GAS7, PAM16, SART1, FSCN3, AL118505.1, MIR7973-1, SORL1, CSF3R, MAGI3, MPO,
MIPEP, ITGA4, SLC29A4, AL137802.2, AC026770.1, TMEM273, SDC3, EFCAB7, SLC12A4, HMGA1, SLC39A1, TIPE1, TRAV13-1, SYS1, SLC23A1, PIP5K1C, ARRDC2, ELMO1, VRK3, RERE, RN7SL399P, MCM3AP, AC069213.1, SRCIN1, BHLHE23,
MSH4, PABPC1L, CAMKMT, CNBD2, CBX8, BOLA1, SPACA6, ENSG00000239203, IGHA1, DAAM1, EMC1-AS1, LINC01356, PNRC2, NADK, MIR4462, CTSC, EAPP, NDUFC1, GNG2, MED23, KCNH2, ZBTB45, LINC01234, TM6SF1, ITIH1,
PFAS, C1orf52, DEPDC5, CASTOR1, CARD8, KRTAP4-1, MIR155HG, POU2AF1, ITGA5, ENSG00000232355, SMUG1-AS1, PHF19, CNTN2, NLRC4, RN7SL814P, MRPS16, NOCT, ATG3, UBR4, SCART1, KLHDC9, DZIP1L, LUC7L2, NECTIN2, ENSG00000230021,
PCIF1, ROGDI, ENSG00000228709, CCM2, IFI16, SUPT5H, TRIM23, PLIN5, AC019118.2, ENSG00000188223, NHLRC4, HSD17B2, CSNK1G3, PTPRCAP, ENSG00000279229, MCM5, LOC100420298, CCDC25, FIBCD1, AC012358.3, GDF15, DNMT3B, TGFB1, ENSG00000243491, WDR36,
POFUT1, ENSG00000184068, TNFSF18, DNAJC25, CYP1A1, FXN, TESC, REPIN1, YBEY, NOX5, XPO6, COX16, ENSG00000279491, GAR1, ARMH3, NKX2-1, IGSF3, APBB1IP, GRHPR, HTR4, CEACAM16-AS1, HIF1A, ZNF74, GIPC1, RCAN3,
SFRP5, CATSPERD, ENSG00000279032, AL627171.1, PVR
